Organism: Rattus norvegicus
Source: Rat Genome Database disease ontology annotations
Evidence codes: ISO sequence orthology

Genes annotated directly (1):
- Hbb-b1 (hemoglobin, beta adult major chain): ISO from ClinVar PMID:11857746

Disease: beta-thalassemia intermedia
A beta thalassemia that is characterized by mild to moderate anemia along with slow growth and bone abnormalities appearing in early childhood or later in life.
Identifier: DOID:0080772
Synonyms: thalassemia intermedia
Parent terms: is a autosomal recessive disease; is a beta thalassemia
